GO0001939 female pronucleus
Homo sapiens, miEAA, miRWalk GO mature

microRNAs (24):
hsa-let-7b-5p, hsa-let-7d-5p, hsa-miR-1262, hsa-miR-132-3p, hsa-miR-145-5p, hsa-miR-146a-5p, hsa-miR-149-5p, hsa-miR-16-5p, hsa-miR-186-5p, hsa-miR-193b-3p, hsa-miR-197-3p, hsa-miR-210-3p, hsa-miR-212-3p, hsa-miR-218-5p, hsa-miR-24-3p, hsa-miR-320a-3p, hsa-miR-324-3p, hsa-miR-342-3p, hsa-miR-484, hsa-miR-590-3p, hsa-miR-615-3p, hsa-miR-877-3p, hsa-miR-92b-3p, hsa-miR-98-5p
